PI5P, PP2A And IER3 Regulate PI3K AKT Signaling
Homo sapiens, Enrichr library Reactome Pathways 2024

Set type: genes taking part in a curated pathway
Resource: https://reactome.org/download-data

Genes (111):
AKT1, AREG, BDNF, BTC, CD19, CD28, CD80, CD86, EGF, EGFR, EPGN, ERBB2, ERBB3, ERBB4, EREG, ESR1, ESR2, FGF1, FGF10, FGF16, FGF17, FGF18, FGF19, FGF2, FGF20,
FGF22, FGF23, FGF3, FGF4, FGF5, FGF6, FGF7, FGF8, FGF9, FGFR1, FGFR2, FGFR3, FGFR4, FLT3, FLT3LG, FRS2, FYN, GAB1, GAB2, GRB2, HBEGF, HGF, ICOS, IER3, IL1RAP,
IL33, IL33R, INS, INSR, IRAK1, IRAK4, IRS1, IRS2, KIT, KITLG, KL, KLB, LCK, MAPK1, MAPK3, MET, MYD88, NRG1, NRG2, NRG3, NRG4, NTF3, NTF4, NTRK2, NTRK3,
PDGFA, PDGFB, PDGFRA, PDGFRB, PIK3AP1, PIK3CA, PIK3CB, PIK3CD, PIK3R1, PIK3R2, PIK3R3, PIP4K2A, PIP4K2B, PIP4K2C, PIP5K1A, PIP5K1B, PIP5K1C, PPP2CA, PPP2CB, PPP2R1A, PPP2R1B, PPP2R5A, PPP2R5B, PPP2R5C, PPP2R5D,
PPP2R5E, PTPN11, RAC1, RAC2, RHOG, SRC, STRN, TGFA, TRAF6, TRAT1, VAV1
